# maintenance of protein localization in endoplasmic reticulum

Organism: Homo sapiens
Source: miEAA, miRPathDB GO Biological process mature

microRNAs (1):
- hsa-miR-29c-3p
